Organism: Xenopus laevis
Source: Alliance of Genome Resources disease annotations
Evidence codes: IEA electronic annotation

Associated genes (2):
- opa3.L (optic atrophy 3 (autosomal recessive, with chorea and spastic paraplegia) L homeolog): implicated via orthology, IEA based on OPA3 (Hsa)
- opa3.S (optic atrophy 3 (autosomal recessive, with chorea and spastic paraplegia) S homeolog): implicated via orthology, IEA based on OPA3 (Hsa)

Disease: 3-methylglutaconic aciduria type 3
A 3-methylglutaconic aciduria that has material basis in mutation in homozygous mutation in the OPA3 gene on chromosome 19q13.32.
Identifier: DOID:0110004
Synonyms: 3-methylglutaconic aciduria, type III; autosomal recessive optic atrophy plus syndrome; autosomal recessive optic atrophy type 3; Costeff optic atrophy syndrome; Costeff syndrome; infantile optic atrophy with chorea and spastic paraplegia
Parent terms: is a autosomal recessive disease; is a 3-methylglutaconic aciduria; is a choreatic disease; is a hereditary spastic paraplegia; is a optic atrophy
